Organism: Danio rerio
Source: Alliance of Genome Resources disease annotations
Evidence codes: IEA electronic annotation

Associated genes (2):
- cat (catalase): marker via orthology, IEA based on CAT (Hsa)
- tlr2 (toll-like receptor 2): implicated via orthology, IEA based on TLR2 (Hsa)

Disease: seborrheic dermatitis
A dermatitis that is an inflammatory skin condition resulting in flaky, white to yellowish scales on oily areas such as the scalp or inside the ear, which is caused due to a combination of an over production of skin oil and irritation from a yeast Malassezia furfur. The symptoms include itching, skin lesions and scales, redness, plaques and hair loss.
Identifier: DOID:8741
Synonyms: Dermatitis Seborrheica; Seborrhea; Seborrheic Dermatitides; Seborrhoeic dermatitis; Seborrhoeic eczema; skin seborrheic
Parent terms: is a dermatitis; is a Eczematous Skin Diseases; is a Papulosquamous Skin Diseases; is a sebaceous gland disease
